Organism: Mus musculus
Source: Alliance of Genome Resources disease annotations
Evidence codes: IEA electronic annotation

Associated genes (2):
- Cyp1a1 (cytochrome P450, family 1, subfamily a, polypeptide 1): implicated via orthology, IEA based on CYP1A1 (Hsa)
- Hdac2 (histone deacetylase 2): marker via orthology, IEA based on Hdac2 (Rno)

Further genes annotated to more specific terms (61):
Tlr9, Cd40, Sftpd, Gzmn, Cxcl9, H2-M3, Nos3, H2-L, Il17a, Gzmf, Foxp3, Muc5ac, H2-M10.1, Csf2, Cdhr3, Il4, Il13, Adrb2, Ccl22, H2-Q7, Gzme, Il1b, Crp, Muc5b, Gzmg,
H2-Q1, H2-D1, Ccl17, Tnfrsf1b, Ccl11, H2-M10.4, Cxcl11, Ccl5, Nod2, Tap2, Tnfrsf1a, Gc, H2-Q8, Cxcl10, H2-K1, H2-T23, Gzmb, H2-Q6, H2-Q4, Cd86, Ace, H2-M2, H2-Q2, Il1rn, H2-Q10,
Ccl7, Scgb1a1, Edn1, Muc1, H2-M10.2, Gzmc, Nos2, Gzmd, Mmp9, Ccl2, Mbl2

Disease: bronchitis
A bronchial disease that is an inflammation of the bronchial tubes. It is caused by bacteria and viruses. The disease has symptom cough with mucus, has symptom shortness of breath, has symptom low fever and has symptom chest tightness.
Identifier: DOID:6132
Synonyms: acute bronchitis; Bronchitides; chest cold; chest infection; chronic bronchitis; CI - chest infection
Parent terms: is a bronchial disease; is a Inflammation; is a Respiratory Tract Infections
Child terms with annotated genes: bronchiolitis (61)
